2 iron, 2 sulfur cluster binding
Pseudomonas aeruginosa PAO1, Gene Ontology annotations

Binding to a 2 iron, 2 sulfur (2Fe-2S) cluster; this cluster consists of two iron atoms, with two inorganic sulfur atoms found between the irons and acting as bridging ligands.

Identifier: GO:0051537
Synonyms: 2 Fe 2 S cluster binding; 2 iron, 2 sulphur cluster binding; 2Fe-2S cluster binding; diiron disulfide cluster binding; diiron disulphide cluster binding; iron-sulfur cluster 2Fe-2S binding
Parent terms: is a iron-sulfur cluster binding
Aspect: molecular function
Evidence codes: IBA biological aspect of ancestor; IDA direct assay; IEA electronic annotation; ISS sequence or structural similarity

Genes annotated directly (6):
- iscA (iron-binding protein IscA): enables, IBA; IEA
- nirD (assimilatory nitrite reductase small subunit): enables, IEA; IBA
- PA0665 (iron-sulfur cluster insertion protein ErpA): enables, IBA; IEA
- PA1931 (ferredoxin): enables, IEA; IBA
- PA3530 (hypothetical protein): enables, IDA PMID:17915950; IBA
- sdhB (succinate dehydrogenase iron-sulfur subunit): enables, ISS PMID:1312028

Genes annotated directly: enables, IEA (25):
- fdx
- PA3500 (hypothetical protein)
- vanB (vanillate O-demethylase)
- xylX (toluate 1,2-dioxygenase subunit alpha)
- PA1602 (oxidoreductase)
- ilvD (dihydroxy-acid dehydratase)
- PA1881 (oxidoreductase)
- prpD (2-methylcitrate dehydratase)
- soxR (redox-sensitive transcriptional activator SoxR)
- antA (anthranilate dioxygenase large subunit)
- xdhA (xanthine dehydrogenase)
- PA4889 (oxidoreductase)
- nuoE (NADH-quinone oxidoreductase subunit E)
- gbcA (protein GbcA)
- iscS (cysteine desulfurase)
- xylZ (toluate 1,2-dioxygenase electron transfer subunit)
- vanA (vanillate O-demethylase oxygenase)
- gbcB (protein GbcB)
- nqrF (Na(+)-translocating NADH-quinone reductase subunit F)
- PA2083 (ring-hydroxylating dioxygenase subunit)
- PA3498 (oxidoreductase)
- PA4431 (iron-sulfur protein)
- antC (anthranilate dioxygenase reductase)
- PA4711 (hypothetical protein)
- PA2379 (oxidoreductase)

Genes annotated directly: enables, IBA (4):
bioB iscU PA0545 PA4620
